Organism: Homo sapiens
Source: ChEA3 tissue library, breast
Content: genes co-expressed with the factor in samples of this tissue

Co-expressed genes (300):
GYG2P1 AL023875.1 KLRG1 RP11-574M7.2 GFI1 OR8B7P APOL4 RP13-726E6.2 SFT2D3 TMEM221 HERC3 USP12PY RPSAP4 OFD1P15Y OR8B6P RP11-136H13.2 RP1-168P16.3 MYL6P4 RPL17P44 MOV10L1 COX4I1P2 RP11-747H12.5 SLC28A2 RPSAP42 CHIAP2
RPSAP18 ZNF807P PIGHP1 RP4-635A23.3 PTCH1 RPL17P2 ZNF735 AC009060.1 CTC-250P20.2 RP11-24C14.1 EIF4EP4 RP11-635N19.2 GRM6 RP1-13D10.3 NCAPH2 RP11-435F17.3 CAMK4 THEM7P RPL21P11 ANGPT4 OR7E94P GSG1 RP11-77K12.1 HLA-L RP11-574F21.3
VN1R46P PHF5AP1 TPT1P10 SYT11 RP11-690I21.3 F11R HNRNPA1P34 HNRNPA1P21 TPT1P7 RP3-399J4.4 CARF CHRNA7 RP11-290D2.5 RP4-725G10.3 DNAH10 RP11-226L15.1 TMEM170A RPL23AP71 RP11-613H2.2 RPSAP74 RP11-97C18.1 TSEN2 AC037459.4 RP13-235E23.1 AC064836.3
RPSAP21 ARMCX4 ZNF610 VENTXP4 TEX35 ZNF479 CHRM5 DNAAF4 TAS2R62P PZP2P RP11-184C23.4 COL28A1 IL6STP1 RP11-47I22.4 SPATA21 SERTAD4BP RTKN2 RP11-325L12.5 RP11-400K9.1 RP11-481E4.1 SDR16C6P NDP ELMO2 KCNA7 RSPH4A
FRMD4B RP1-317E23.6 RP11-64C12.3 ATP8B5P POU6F2 DDX59 AP4S1 SPP2 RP11-397G5.2 CAPS2 RP11-798K23.3 PP2D1 SCN3B CTD-2554C21.2 RP11-618P13.1 RPL32P34 CCNYL2 RP11-74M13.4 CT476828.20 PDE3B RP11-956J14.2 ZNF670-ZNF695 RP11-571F15.3 CDKL5 RPL3P7
AL023806.1 C4orf36 RP11-697H10.1 AC027612.3 REDIC1 IL12RB1 EFCAB12 ACAP1 RP11-104H15.12 RP11-484L7.2 ADGRE4P PATE2 C2orf92 RP11-526A4.1 EPB41L4A ITGB3BP HERC2P5 ADCY2 SDCBPP3 FAM169BP PCDHA4 ACP4 TPT1P14 FAM197Y8 RP5-1000K24.2
HERC2P8 SLFN12L PPIP5K2 GOLGA8R PATE4 BBIP1 LINC02898 RP11-353N4.5 ADAD2 OR7A5 ZNF440 ATP10B FYB2 RPL10AP3 LRRTM4 MAB21L3 RP11-255H23.2 SMCO1 ZC3H11D RP11-749H20.3 CFAP69 HCLS1 ATP9B PPIAP15 XKR9
TSPY8 HSPA8P11 PARP15 LYRM7 WDPCP ABHD12B GNRHR2 AF111168.1 RP11-536C10.3 FBXO44 EYS C4BPB RP11-153M7.3 CYB5R4 ALG11 HTN3 NOX5 STK33 ZCCHC4 TPH2 RP11-216N21.1 AC004980.9 MKRN9P CYP11A1 IQCF3
ELOA3P IGFL4 GADL1 HTN1 CTD-2160D9.1 ANKRD36BP2 NECAP1 SHISA9 GLIPR1L2 CDC27P3 TCAF2 RPL23AP11 CSMD1 ADSS1 RP11-177B4.1 RP11-433P17.1 ARHGAP22 SCRN3 AP3B2 C13orf42 ABCC9 FAM197Y4 EPPIN L2HGDH RPSAP46
CCDC169 CCT6B PGM5P2 LDC1P LECT2 TOGARAM2 AC073333.1 ORC4 AC004813.1 LDHAL6CP AC008072.1 FSIP2 RP11-38C17.1 RP11-341D18.6 XXYAC-YRM2136_A.2 SLC38A6 UGT8 AC109815.2 UGT2A1 AKR1B15 DDX25 TPT1P2 PTDSS1 MZB1 AC008810.1
AL135745.1 LPAL2 RP11-455G16.1 ZNF562 NPHP1 RP11-108F13.2 NUP210L HERC2P4 AL136097.1 POLR1HASP AC000367.1 NEDD4 CDC27P1 AC074121.4 DPY19L2P2 RPL3P11 OR8B1P GOLGA6L2 RPL12P22 GABRA2 ZNF471 CRYBB2P1 TAF1L DEFB134 TSPY10
TMEM182 FGF13 CDH8 OLA1P3 GALR1 IGKV2-4 WFDC11 KATNAL2 ABHD18 KLHL33 KIR3DX1 UGGT2 FAM241A RP11-404O13.4 ADIPOR1P2 TMEM212 RP11-137N23.1 ZNF408 RPL3P12 RP11-1379J22.7 ZNF493 NHP2P2 IGSF5 KIF9 PPP5D1P

Transcription factor: TPRX1 (tetrapeptide repeat homeobox 1)
